Organism: Xenopus tropicalis
Source: Gene Ontology annotations
Aspect: molecular function
Evidence codes: IBA biological aspect of ancestor; IEA electronic annotation

Genes annotated directly (3):
- pign (phosphatidylinositol glycan anchor biosynthesis class N): enables, IEA; IBA
- pigo (phosphatidylinositol glycan anchor biosynthesis class O): enables, IEA; IBA
- pigg (phosphatidylinositol glycan anchor biosynthesis class G): enables, IEA; IBA

GO term: mannose-ethanolamine phosphotransferase activity
Catalysis of the transfer of ethanolamine phosphate to a mannose residue in the GPI lipid precursor.
Identifier: GO:0051377
Synonyms: addition of ethanolamine phosphate to mannose of GPI precursor; EtN-P transferase activity
Parent terms: is a phosphotransferase activity, for other substituted phosphate groups
